TLR3 Role in Retinal Pigment Epithelial Cell
Homo sapiens, Enrichr library Elsevier Pathway Collection

Set type: genes taking part in a curated pathway
Resource: http://www.transgene.ru/disease-pathways/

Genes (15):
- JAK2 (Janus kinase 2)
- CASP9 (caspase 9)
- IRF3 (interferon regulatory factor 3)
- STAT3 (signal transducer and activator of transcription 3)
- TBK1 (TANK binding kinase 1)
- BAX (BCL2 associated X, apoptosis regulator)
- APAF1 (apoptotic peptidase activating factor 1)
- TICAM1 (TIR domain containing adaptor molecule 1)
- CASP3 (caspase 3)
- TLR3 (toll like receptor 3)
- CYCS (cytochrome c, somatic)
- IKBKE (inhibitor of nuclear factor kappa B kinase subunit epsilon)
- IRF7 (interferon regulatory factor 7)
- NFKBIA (NFKB inhibitor alpha)
- SOD2 (superoxide dismutase 2)
